Organism: Saccharomyces cerevisiae S288C
Source: Saccharomyces Genome Database phenotype annotations

Genes whose perturbation gives this phenotype (17):
- BTS1 (farnesyltranstransferase): null, homozygous diploid, systematic mutation set PMID:24360837
- DFG16 (Dfg16p): null, homozygous diploid, systematic mutation set PMID:24360837
- ERG13 (hydroxymethylglutaryl-CoA synthase): null, heterozygous diploid, systematic mutation set PMID:24360837
- HMG1 (hydroxymethylglutaryl-CoA reductase (NADPH) HMG1): null, heterozygous diploid, systematic mutation set PMID:24360837; null, homozygous diploid, systematic mutation set PMID:24360837
- MLO127 (Mlo127p): null, heterozygous diploid, systematic mutation set PMID:24360837
- RCE1 (CAAX prenyl protease): null, homozygous diploid, systematic mutation set PMID:24360837
- RIM20 (Rim20p): null, homozygous diploid, systematic mutation set PMID:24360837
- RIM21 (Rim21p): null, homozygous diploid, systematic mutation set PMID:24360837
- RIM8 (Rim8p): null, homozygous diploid, systematic mutation set PMID:24360837
- RIM9 (Rim9p): null, homozygous diploid, systematic mutation set PMID:24360837
- SNQ2 (ATP-binding cassette transporter SNQ2): null, heterozygous diploid, systematic mutation set PMID:24360837; null, homozygous diploid, systematic mutation set PMID:24360837
- TDA10 (putative ATP-dependent kinase): null, heterozygous diploid, systematic mutation set PMID:24360837
- UPC2 (Upc2p): null, heterozygous diploid, systematic mutation set PMID:24360837
- UTR1 (NADH/NAD(+) kinase): null, homozygous diploid, systematic mutation set PMID:24360837
- YDR010C (uncharacterized protein): null, homozygous diploid, systematic mutation set PMID:24360837
- YGR122W (uncharacterized protein): null, homozygous diploid, systematic mutation set PMID:24360837
- YLR297W (uncharacterized protein): null, heterozygous diploid, systematic mutation set PMID:24360837

Phenotype: resistance to chemicals: decreased (fluvastatin)
Parent terms: is a resistance to chemicals: decreased
